# PMC4694849-oncotarget-06-25520-s002.xlsx-RRA-L Case RRA-H Ctrl 247 Down-Gene

Organism: Homo sapiens
Source: Enrichr library Rummagene signatures
Set type: gene sets mined from supplementary tables of open-access papers
Resource: https://rummagene.com/

Labelled down (221):
ABTB3 ACSS1 ADAMTS15 ADAMTS2 ADORA1 AK5 AKAP5 AKT3 ANK1 ANO9 ARID3C BIRC3 BST2 CA12 CA14 CABP7 CACNA1G CACNA2D2 CACNG4 CALHM6 CALN1 CARMIL3 CBLN1 CD164L2 CDC42EP5
CFAP65 CHGB CHRNA4 CHRNA9 COL1A2 COL26A1 COMP CPNE5 CREB3L1 CXXC5 CYP26A1 CYSLTR2 DAPK2 DENND1C DLL4 DMTN DNAI3 DPF3 DPYSL5 DYSF EBI3 ECM1 EDA EFNA2 EGFL6
ELF3 ENTPD8 ETNPPL EVI2B FAM209A FAM209B FAM81A FBN1 FGFBP3 FLVCR2 FOS FRAS1 FSCN1 GALNT18 GALNT6 GATM GCH1 GDF6 GLT8D2 GNAT1 GNRHR GPR22 GPRC5A GPRC5B GRIK2
GRIN2B HAPLN3 HAS3 HES2 HILPDA HLF HOXD13 HPCA HRH3 HSPB8 IGFBP3 IGFBPL1 IL10RA ISM2 ITGB3 ITM2A KCNAB2 KCNJ2 KCNJ4 KCNJ6 KCNK6 KCNK9 KCNN3 KIF1A LDHD
LHX9 LMO1 LPAR1 LRP1B LRRC3 LRRC32 MAGEA1 MAGEA10 MAGEA11 MAGEA12 MAGEA2 MAGEA2B MAGEA3 MAGEA4 MAGEA6 MAGEA8 MAGEA9 MAGEA9B MAMSTR MAN1A1 MAP1A MAP2K6 MAP3K8 MAPT MLKL
MMP20 MMP8 MRO MYT1 NEGR1 NEUROD2 NFATC2 NHLRC1 NKX2-8 NPHS1 NPTXR NR4A1 NR4A2 NRTN NSG1 NYAP1 OCA2 OLFML2A ONECUT1 ONECUT2 OTOL1 PALM3 PAX1 PAX2 PCDH9
PCDHA3 PCDHA4 PDE10A PDE4B PDGFRA PEG10 PIK3IP1 PITX3 PLIN5 PLK2 PLXNC1 PNMA2 POU3F2 PPM1H PRDM13 PREX2 PRKCB PRTN3 PSD4 PTPRD PTPRN2 RAB3A RAB3C RAET1E RAET1G
RAET1L RASL10B RASSF5 RGCC RIIAD1 RIMS3 RTN4RL1 RUFY4 RYR2 S1PR1 S1PR3 SCARA3 SCUBE1 SERPINF1 SHISA2 SHISA7 SLC16A2 SLC2A4 SLC38A3 SLC8A1 SMIM24 SOCS2 SRGAP3 STX11 TCP10L
TET1 TJP3 TMCC3 TMEM121B TMEM151A TMEM37 TMEM92 TNNI3 TNS1 TPTE TPTE2 TRIB2 TRIM55 UTF1 VANGL2 WLS WNT11 WNT3A WNT5A ZFHX3 ZFP42

Study: PMC4694849
